# exocytosis (GO:0006887)

Organism: Drosophila melanogaster
Source: FlyEnrichr library GO Biological Process GeneRIF Predicted zscore
Set type: genes predicted for the term from their co-expression with genes already linked to it

Genes (51):
Ace, Actbeta, alphaSnap, Amph, anchor, aPKC, ari-1, bchs, CaMKII, CASK, Cds, CG3632, chico, Cip4, Cow, Csp, daw, Dif, eas, Eph, Ephrin, fwe, hook, Hs3st-A, Lis-1,
Mctp, myo, Nep3, Nlg2, Nrx-1, nSyb, nwk, PGRP-LC, Pur-alpha, Rab2, Rab3, Rab7, Rheb, Rim2, rl, RNaseX25, Rop, Rtnl1, Shal, shi, stck, stmA, unc-104, Vha100-1, wit,
Zyx
